ZNF528 (zinc finger protein 528)
Homo sapiens, ChEA3 tissue library, hematopoietic

Content: genes co-expressed with the factor in samples of this tissue

Co-expressed genes (300):
MOGAT3, TCF23, ZNF585B, GGT6, CHST6, HES2, FRG2, CTD-2521M24.4, ZNF713, NMNAT1, GJC1, TNNT2, PCDHA10, ADAM29, SAMD5, HAMP, RP1-296G17.3, TYRO3, PIGR, PDE4C, ZNF969P, AC008914.1, CA5A, RP11-307A17.2, HAP1,
RP11-468N14.3, SLC7A14, RP1-202I21.3, SYNPO2L, CTD-2192J16.15, KLF2P4, RP11-564H18.1, MYH7B, PRR27, ELOCP5, AC010154.2, CTB-147N14.7, CYP3A137P, HERC2P8, RP11-75A5.1, RP5-1014O16.9, AC009947.2, RP11-790L1.3, RP11-485B17.12, RP1-37N7.7, SSTR2, RP11-529J17.5, FXYD6P3, RP11-17E15.1, RP11-627K11.5,
IGHVII-62-1, AC005042.1, AC006499.9, AC007322.5, AC008622.1, AC008641.1, AC011380.1, AC012363.1, AC016734.1, AC018902.1, AC022210.1, AC026449.1, AC055866.1, AC069499.1, AC073130.2, AC091304.1, AC098784.1, AC104581.1, AC105009.1, AC126407.1, AL049872.1, AL138751.1, AL158839.1, AL356135.1, AP001888.1,
CR759815.1, CR847794.1, CT476828.15, CT476828.7, CT476828.8, CTD-2031P19.4, GU182354.5, GU182358.3, HCG19P, IGHD1-1, IGHD1-14, IGHD1-20, IGHD1-26, IGHD1-7, IGHD1OR15-1A, IGHD1OR15-1B, IGHD2-21, IGHD4-11, IGHD4-17, IGHD4-23, IGHD4-4, IGHD4OR15-4A, IGHD4OR15-4B, IGHD5-12, IGHD5-18,
IGHD5-24, IGHD5-5, IGHD5OR15-5A, IGHD5OR15-5B, IGHD6-13, IGHD6-19, IGHD6-25, IGHD6-6, IGHD7-27, IGHV1OR16-2, IGHVIII-22-2, KRT18P53, NMTRS-TGA3-1, RP1-66C13.2, RP11-145M9.2, RP11-157B13.10, RP11-23E10.5, RP11-324E6.8, RP11-395E19.5, RP11-432M8.4, RP11-435I10.6, RP11-467N20.8, RP11-552E4.4, RP6-166C19.17, RP6-166C19.18,
RP6-166C19.20, RP6-166C19.23, RPL41P5, TRBD1, TRDD1, TRDD2, TRDD3, TSPY16P, USP9YP22, USP9YP24, WI2-1043J20.1, AC087651.1, GS1-388B5.8, TSPY21P, TRAPPC2P9, AC137527.2, AC087499.8, RP11-483E23.12, RP11-536P16.11, ELOCP13, CH17-184J24.5, AC063956.1, AC063956.2, RP11-507A3.1, CTD-2057D4.2,
CT47A6, RP11-105L10.1, RP13-177J6.1, RP13-177J6.2, CTD-2579N5.4, GU182354.3, RP5-1193P9.2, CH17-223I5.7, KRTAP5-14P, RP1-138A5.2, TSPY18P, TSPY19P, RP6-166C19.12, RP6-166C19.13, RP6-166C19.15, RP6-166C19.16, RP6-166C19.19, RP6-166C19.21, RP11-42I10.3, KRTAP9-11P, RP11-492L8.1, AP000351.4, AC006335.10, RP4-608O15.3, SLC1A6,
RP11-153F5.2, DUX4L12, RP11-568A7.1, AL135842.1, ELOCP11, ELOCP16, GU182353.5, RP11-932O9.3, WBP1LP5, ELOCP17, RP11-1236K1.11, RP1-209B9.2, RP11-475F14.1, USP9YP8, REXO1L4P, PRAMEF28P, GU182355.5, RP5-901A4.5, RP1-107N3.2, RPS27AP14, KSR1P1, RP11-144A16.4, RP11-373F14.2, PLA2G12AP2, RP11-657G5.2,
RP11-160K17.1, SLC25A1P2, RP11-674I16.2, AC004386.3, RP11-468N14.7, RP11-726G23.8, RP1-232L24.5, RP11-1437A8.7, RP11-23E10.7, AGPAT5P1, RP11-121C1.1, AC007557.5, RP11-468N14.8, CTC-457E21.7, RP11-167H9.1, ELOCP4, CTD-2194M22.1, GU182352.6, RP11-521D12.4, AC009518.3, OR9G2P, RP11-700E23.3, RP11-37O16.8, HERC2P5, MRPS17P3,
IGHD2OR15-2A, IGHD2OR15-2B, RP11-450H5.4, MTND1P1, MTCO3P46, RP11-148O7.2, RCC2P2, RP11-163O19.3, PCDHB1, RP3-393B19.1, ELOCP10, ELOCP34, RP11-14J16.1, MEF2AP1, HLA-DQB3, AC007274.5, REXO1L9P, TAAR7P, CRPP1, RBM22P7, RP4-667H12.4, RP13-359K18.1, HMGN1P34, IGKV3-34, TRIM60P10Y,
IGHVIII-25-1, RP11-80F22.16, RP11-510N19.3, MTND4LP3, RP11-484M3.5, CTD-2331H12.9, OR5AQ1P, AC006445.1, RP11-380I20.2, AC009121.1, AC007274.2, DEFB117, GS1-388B5.6, MTND5P22, SLC29A4, RP11-111N20.4, RP11-366N18.2, RP11-598F17.2, HSFY5P, AC016712.1, SCN3B, GAPDHP53, ARL5AP1, KRTAP20-1, RP11-575N15.1,
HSPE1P24, REXO1L5P, AL133475.1, RP11-80N2.2, RP1-302D9.5, RP4-655L22.5, RP13-34L8.8, TSPAN10, RP11-317O24.3, MOBP, RP11-295P22.3, TSPY24P, USHBP1, RBMY2XP, CH17-184J24.3, CH17-184J24.4, CH17-220P3.1, CH17-220P3.2, CH17-220P3.3, RP5-1021I20.7, AC073465.2, MRPS16P3, HLA-N, CFAP74, CA6
